autosomal dominant sideroblastic anemia 4
Danio rerio, Alliance of Genome Resources disease annotations

A sideroblastic anemia characterized by an autosomal dominant inheritance pattern.

Identifier: DOID:0060335
Synonyms: AUTOSOMAL DOMINANT SIDEROBLASTIC ANEMIA; SIDBA4; sideroblastic anemia 4
Parent terms: is a autosomal dominant disease; is a sideroblastic anemia
Evidence codes: IEA electronic annotation

Associated genes (1):
- hspa9 (heat shock protein family A (Hsp70) member 9): implicated via orthology, IEA based on HSPA9 (Hsa)
